RAB1B
Homo sapiens, miEAA, miRTarBase mature

microRNAs (77):
hsa-miR-103a-3p, hsa-miR-107, hsa-miR-1233-5p, hsa-miR-1249-5p, hsa-miR-1273h-5p, hsa-miR-1302, hsa-miR-130b-3p, hsa-miR-148a-3p, hsa-miR-148b-3p, hsa-miR-149-3p, hsa-miR-152-3p, hsa-miR-15b-5p, hsa-miR-16-5p, hsa-miR-1825, hsa-miR-185-5p, hsa-miR-1910-3p, hsa-miR-214-3p, hsa-miR-30b-3p, hsa-miR-31-5p, hsa-miR-3126-5p, hsa-miR-3130-5p, hsa-miR-3185, hsa-miR-324-5p, hsa-miR-3619-5p, hsa-miR-3689a-3p,
hsa-miR-3689b-3p, hsa-miR-3689c, hsa-miR-3925-5p, hsa-miR-3944-5p, hsa-miR-4298, hsa-miR-4306, hsa-miR-4428, hsa-miR-4436b-3p, hsa-miR-4482-5p, hsa-miR-4514, hsa-miR-4524a-3p, hsa-miR-4640-5p, hsa-miR-4644, hsa-miR-4648, hsa-miR-4651, hsa-miR-4690-5p, hsa-miR-4692, hsa-miR-4726-5p, hsa-miR-4728-5p, hsa-miR-4742-5p, hsa-miR-4802-3p, hsa-miR-502-5p, hsa-miR-552-3p, hsa-miR-5689, hsa-miR-589-5p,
hsa-miR-608, hsa-miR-6165, hsa-miR-6508-3p, hsa-miR-6511a-5p, hsa-miR-6751-5p, hsa-miR-6752-5p, hsa-miR-6756-5p, hsa-miR-6766-5p, hsa-miR-6778-5p, hsa-miR-6779-5p, hsa-miR-6780a-5p, hsa-miR-6785-5p, hsa-miR-6797-5p, hsa-miR-6799-5p, hsa-miR-6803-5p, hsa-miR-6835-5p, hsa-miR-6842-5p, hsa-miR-6875-5p, hsa-miR-6883-5p, hsa-miR-7106-5p, hsa-miR-7110-5p, hsa-miR-761, hsa-miR-7845-5p, hsa-miR-873-5p, hsa-miR-874-3p,
hsa-miR-877-5p, hsa-miR-942-3p
